Micrurus laticollaris: curated Gene Ontology annotations
Source: UniProt-GOA
Evidence codes: EXP inferred from experiment

extracellular region (cellular component, GO:0005576)
- K9MCH1 (Three-finger toxin A1): located in, EXP PMID:23438486
- K9MCX0 (Three-finger toxin A2): located in, EXP PMID:23438486
